toxin resistance: decreased (part 8 of 8)
Saccharomyces cerevisiae S288C, Saccharomyces Genome Database phenotype annotations

The level of resistance to toxins, poisonous compounds that are produced by cells or organisms.

Child terms with annotated genes: toxin resistance: decreased (alamethicin F50) (26); toxin resistance: decreased (Ala-Eth) (53); toxin resistance: decreased (trichothecin) (120)

Genes whose perturbation gives this phenotype, continued:
- RPE1: null, systematic mutation set, α-synuclein, nonessential gene that, when deleted, leads to extreme sensitivity to low levels of α-syn that would PMID:28131822
- CUP9: null, systematic mutation set, Aβ42, decreased resistance to the toxicity of Aβ42, a 42 AA aggregate prone proteolytic product of the hum PMID:32054832
- SMY1: repressible, systematic mutation set, TDP-43; human RNA-binding protein that forms inclusions and aggregates in ALS disease models PMID:23104007; null, systematic mutation set, α-synuclein, nonessential gene that, when deleted, leads to extreme sensitivity to low levels of α-syn that would PMID:28131822
- COG1: null, homozygous diploid, systematic mutation set, lactoferricin amino acids 1-11, a derivative of a human cati PMID:23208710
- IES4: null, homozygous diploid, systematic mutation set, lactoferricin amino acids 1-11, a derivative of a human cati PMID:23208710
- COG3: null, heterozygous diploid, systematic mutation set, MUC7 12-mer, a derivative of a human cationic antimicrobial  PMID:23208710; null, heterozygous diploid, systematic mutation set, cathelicidin KR20, a derivative of a human cationic antimicr PMID:23208710; null, heterozygous diploid, systematic mutation set, histatin 12-mer, a derivative of a human cationic antimicrob PMID:23208710; 1 more
- TDH2: null, homozygous diploid, systematic mutation set, cathelicidin KR20, a derivative of a human cationic antimicr PMID:23208710
- PUP2: conditional, systematic mutation set, permissive temperature (22°C) | Aβ42, decreased resistance to the toxicity of Aβ42, a 42 AA aggregate prone proteolytic product of the hum PMID:32054832
- FMS1: null, systematic mutation set, α-synuclein, nonessential gene that, when deleted, leads to extreme sensitivity to low levels of α-syn that would PMID:28131822
- PBP4: null, systematic mutation set, α-synuclein, nonessential gene that, when deleted, leads to extreme sensitivity to low levels of α-syn that would PMID:28131822
- BAR1: null, homozygous diploid, systematic mutation set, cathelicidin KR20, a derivative of a human cationic antimicr PMID:23208710
- FAA2: overexpression, systematic mutation set, α-synuclein, overexpression enhances toxicity of α-syn PMID:28131822
- SKA1: null, homozygous diploid, systematic mutation set, cathelicidin KR20, a derivative of a human cationic antimicr PMID:23208710; null, homozygous diploid, systematic mutation set, lactoferricin amino acids 1-11, a derivative of a human cati PMID:23208710; null, systematic mutation set, Aβ42, decreased resistance to the toxicity of Aβ42, a 42 AA aggregate prone proteolytic product of the hum PMID:32054832
- RVS161: null, classical genetics, alpha-synuclein PMID:18634833
- AYR1: null, systematic mutation set, HD53Q; Huntingtin protein, exon1 containing 53 polyglutamine repeats PMID:14657499; null, systematic mutation set, α-synuclein, nonessential gene that, when deleted, leads to extreme sensitivity to low levels of α-syn that would PMID:28131822
- OSH3: null, homozygous diploid, systematic mutation set, cathelicidin KR20, a derivative of a human cationic antimicr PMID:23208710; null, homozygous diploid, systematic mutation set, lactoferricin amino acids 1-11, a derivative of a human cati PMID:23208710
- VTA1: null, homozygous diploid, systematic mutation set, MUC7 12-mer, a derivative of a human cationic antimicrobial  PMID:23208710
- DOT6: null, homozygous diploid, systematic mutation set, histatin 12-mer, a derivative of a human cationic antimicrob PMID:23208710
- KTI12: null, homozygous diploid, systematic mutation set, MUC7 12-mer, a derivative of a human cationic antimicrobial  PMID:23208710; null, homozygous diploid, systematic mutation set, cathelicidin KR20, a derivative of a human cationic antimicr PMID:23208710
- ISC1: null, classical genetics, alpha-synuclein PMID:21264320
- FBA1 (fructose-bisphosphate aldolase FBA1): conditional, systematic mutation set, permissive temperature (22°C) | Aβ42, decreased resistance to the toxicity of Aβ42, a 42 AA aggregate prone proteolytic product of the hum PMID:32054832
- MED4: null, heterozygous diploid, systematic mutation set, MUC7 12-mer, a derivative of a human cationic antimicrobial  PMID:23208710
- SEC27: null, heterozygous diploid, systematic mutation set, histatin 12-mer, a derivative of a human cationic antimicrob PMID:23208710; conditional, systematic mutation set, permissive temperature (22°C) | Aβ42, decreased resistance to the toxicity of Aβ42, a 42 AA aggregate prone proteolytic product of the hum PMID:32054832
- GLO2 (hydroxyacylglutathione hydrolase GLO2): null, systematic mutation set, HD53Q; Huntingtin protein, exon1 containing 53 polyglutamine repeats PMID:14657499
- INM1: null, systematic mutation set, α-synuclein, nonessential gene that, when deleted, leads to extreme sensitivity to low levels of α-syn that would PMID:28131822
- PHO89: null, homozygous diploid, systematic mutation set, cathelicidin KR20, a derivative of a human cationic antimicr PMID:23208710
- UGA2: null, homozygous diploid, systematic mutation set, MUC7 12-mer, a derivative of a human cationic antimicrobial  PMID:23208710; null, homozygous diploid, systematic mutation set, cathelicidin KR20, a derivative of a human cationic antimicr PMID:23208710; null, homozygous diploid, systematic mutation set, histatin 12-mer, a derivative of a human cationic antimicrob PMID:23208710; 1 more
- SAC1: null, systematic mutation set, Aβ42, decreased resistance to the toxicity of Aβ42, a 42 AA aggregate prone proteolytic product of the hum PMID:32054832
- YHR131C: overexpression, systematic mutation set, TDP-43; human RNA-binding protein that forms inclusions and aggregates in ALS disease models PMID:24336168
- MTC2: null, systematic mutation set, alpha-synuclein PMID:14657499
- YDR220C: null, systematic mutation set, alpha-synuclein PMID:14657499
- HEM3: null, heterozygous diploid, systematic mutation set, histatin 12-mer, a derivative of a human cationic antimicrob PMID:23208710
- JJJ1: null, systematic mutation set, Aβ42, decreased resistance to the toxicity of Aβ42, a 42 AA aggregate prone proteolytic product of the hum PMID:32054832
- BUD23: null, homozygous diploid, systematic mutation set, K. lactis zymocin; complete growth inhibition on exposure to 33% zymocin PMID:19503795
- RML2: null, homozygous diploid, systematic mutation set, K. lactis zymocin; complete growth inhibition on exposure to 66% zymocin PMID:19503795
- CHC1: null, classical genetics, alpha-synuclein PMID:18634833
- BSC5 (Bsc5p): null, systematic mutation set, α-synuclein, nonessential gene that, when deleted, leads to extreme sensitivity to low levels of α-syn that would PMID:28131822
- INO4: null, systematic mutation set, alpha-synuclein PMID:14657499; null, systematic mutation set, α-synuclein, nonessential gene that, when deleted, leads to extreme sensitivity to low levels of α-syn that would PMID:28131822
- ARD1: repressible, systematic mutation set, TDP-43; human RNA-binding protein that forms inclusions and aggregates in ALS disease models PMID:23104007
- HRB1: null, systematic mutation set, Aβ42, decreased resistance to the toxicity of Aβ42, a 42 AA aggregate prone proteolytic product of the hum PMID:32054832
- APC9: null, systematic mutation set, α-synuclein, nonessential gene that, when deleted, leads to extreme sensitivity to low levels of α-syn that would PMID:28131822
- IOC2: repressible, systematic mutation set, TDP-43; human RNA-binding protein that forms inclusions and aggregates in ALS disease models PMID:23104007
- THR1: null, systematic mutation set, alpha-synuclein PMID:14657499; null, homozygous diploid, systematic mutation set, K. lactis zymocin; complete growth inhibition on exposure to 33% zymocin PMID:19503795
- SYC1: null, homozygous diploid, systematic mutation set, MUC7 12-mer, a derivative of a human cationic antimicrobial  PMID:23208710; null, homozygous diploid, systematic mutation set, cathelicidin KR20, a derivative of a human cationic antimicr PMID:23208710; null, homozygous diploid, systematic mutation set, histatin 12-mer, a derivative of a human cationic antimicrob PMID:23208710; 2 more
- KAP123: null, classical genetics, Aβ42, increased resistance to Aβ42 toxicity, measured as a decrease in the percentage of dead cells or cel PMID:35373908
- FYV1: null, systematic mutation set, α-synuclein, nonessential gene that, when deleted, leads to extreme sensitivity to low levels of α-syn that would PMID:28131822
- RPB8: null, heterozygous diploid, systematic mutation set, histatin 12-mer, a derivative of a human cationic antimicrob PMID:23208710
- GIP2: null, systematic mutation set, alpha-synuclein PMID:14657499
- SEC2: null, heterozygous diploid, systematic mutation set, histatin 12-mer, a derivative of a human cationic antimicrob PMID:23208710
- RAV1: null, homozygous diploid, systematic mutation set, K. lactis zymocin; partial growth inhibition on exposure to 66% zymocin; not inhibited by 33% zymoci PMID:19503795
- PTC1: null, homozygous diploid, systematic mutation set, K. lactis zymocin; complete growth inhibition on exposure to 33% zymocin PMID:19503795
- OSH6: overexpression, systematic mutation set, α-synuclein, overexpression enhances toxicity of α-syn PMID:28131822
- ARP3: conditional, systematic mutation set, permissive temperature (22°C) | Aβ42, decreased resistance to the toxicity of Aβ42, a 42 AA aggregate prone proteolytic product of the hum PMID:32054832
- URA8: null, systematic mutation set, α-synuclein, nonessential gene that, when deleted, leads to extreme sensitivity to low levels of α-syn that would PMID:28131822
- RLM1: null, systematic mutation set, Aβ42, decreased resistance to the toxicity of Aβ42, a 42 AA aggregate prone proteolytic product of the hum PMID:32054832
- GSH2: null, classical genetics, HD20Q; Huntingtin protein, exon1 containing 20 polyglutamine repeats PMID:14657499; null, systematic mutation set, HD53Q; Huntingtin protein, exon1 containing 53 polyglutamine repeats PMID:14657499
- SDS22: null, heterozygous diploid, systematic mutation set, MUC7 12-mer, a derivative of a human cationic antimicrobial  PMID:23208710; null, heterozygous diploid, systematic mutation set, cathelicidin KR20, a derivative of a human cationic antimicr PMID:23208710
- YNR005C: null, systematic mutation set, Aβ42, decreased resistance to the toxicity of Aβ42, a 42 AA aggregate prone proteolytic product of the hum PMID:32054832
- MRPL40: null, homozygous diploid, systematic mutation set, K. lactis zymocin; complete growth inhibition on exposure to 33% zymocin PMID:19503795
- HIM1: null, homozygous diploid, systematic mutation set, MUC7 12-mer, a derivative of a human cationic antimicrobial  PMID:23208710; null, homozygous diploid, systematic mutation set, cathelicidin KR20, a derivative of a human cationic antimicr PMID:23208710; null, homozygous diploid, systematic mutation set, lactoferricin amino acids 1-11, a derivative of a human cati PMID:23208710
- MRS3: null, homozygous diploid, systematic mutation set, cathelicidin KR20, a derivative of a human cationic antimicr PMID:23208710; null, homozygous diploid, systematic mutation set, histatin 12-mer, a derivative of a human cationic antimicrob PMID:23208710
- SEC26: conditional, systematic mutation set, permissive temperature (22°C) | Aβ42, decreased resistance to the toxicity of Aβ42, a 42 AA aggregate prone proteolytic product of the hum PMID:32054832
- LSM7: null, homozygous diploid, competitive growth, MUC7 12-mer RKSYKCLHKRCR; cationic antimicrobial peptide derived from human salivary mucin PMID:19596888
- MET17: null, systematic mutation set, alpha-synuclein PMID:14657499
- PRE2: conditional, systematic mutation set, permissive temperature (22°C) | Aβ42, decreased resistance to the toxicity of Aβ42, a 42 AA aggregate prone proteolytic product of the hum PMID:32054832
- RPL9B: conditional, systematic mutation set, permissive temperature (22°C) | Aβ42, decreased resistance to the toxicity of Aβ42, a 42 AA aggregate prone proteolytic product of the hum PMID:32054832
- RPT6: repressible, systematic mutation set, TDP-43; human RNA-binding protein that forms inclusions and aggregates in ALS disease models PMID:23104007; conditional, systematic mutation set, permissive temperature (22°C) | Aβ42, decreased resistance to the toxicity of Aβ42, a 42 AA aggregate prone proteolytic product of the hum PMID:32054832
- SRC1: null, systematic mutation set, Aβ42, decreased resistance to the toxicity of Aβ42, a 42 AA aggregate prone proteolytic product of the hum PMID:32054832
- AIM26: null, systematic mutation set, A. fumigatus gliotoxin PMID:18212113
- RVS167: null, systematic mutation set, Aβ42, decreased resistance to the toxicity of Aβ42, a 42 AA aggregate prone proteolytic product of the hum PMID:32054832
- RER1: null, systematic mutation set, Aβ42, decreased resistance to the toxicity of Aβ42, a 42 AA aggregate prone proteolytic product of the hum PMID:32054832
- DED1: conditional, systematic mutation set, permissive temperature (22°C) | Aβ42, decreased resistance to the toxicity of Aβ42, a 42 AA aggregate prone proteolytic product of the hum PMID:32054832
- IMP21: null, homozygous diploid, systematic mutation set, K. lactis zymocin; complete growth inhibition on exposure to 66% zymocin PMID:19503795
- SNU56: conditional, systematic mutation set, permissive temperature (22°C) | Aβ42, decreased resistance to the toxicity of Aβ42, a 42 AA aggregate prone proteolytic product of the hum PMID:32054832
- YKL131W: null, systematic mutation set, Aβ42, decreased resistance to the toxicity of Aβ42, a 42 AA aggregate prone proteolytic product of the hum PMID:32054832
- LSM4: null, heterozygous diploid, systematic mutation set, MUC7 12-mer, a derivative of a human cationic antimicrobial  PMID:23208710; null, heterozygous diploid, systematic mutation set, histatin 12-mer, a derivative of a human cationic antimicrob PMID:23208710; null, heterozygous diploid, systematic mutation set, lactoferricin amino acids 1-11, a derivative of a human cati PMID:23208710
- YPR123C: null, homozygous diploid, systematic mutation set, K. lactis zymocin; complete growth inhibition on exposure to 66% zymocin PMID:19503795
- CDC24: conditional, systematic mutation set, permissive temperature (22°C) | Aβ42, decreased resistance to the toxicity of Aβ42, a 42 AA aggregate prone proteolytic product of the hum PMID:32054832
- UBP16: null, systematic mutation set, α-synuclein, nonessential gene that, when deleted, leads to extreme sensitivity to low levels of α-syn that would PMID:28131822
- OST1 (dolichyl-diphosphooligosaccharide--protein glycotransferase subunit OST1): conditional, systematic mutation set, permissive temperature (22°C) | Aβ42, decreased resistance to the toxicity of Aβ42, a 42 AA aggregate prone proteolytic product of the hum PMID:32054832
- TLG2: null, classical genetics, alpha-synuclein PMID:14657499; null, systematic mutation set, alpha-synuclein PMID:14657499; conditional, systematic mutation set, permissive temperature (22°C) | Aβ42, decreased resistance to the toxicity of Aβ42, a 42 AA aggregate prone proteolytic product of the hum PMID:32054832; 1 more
- CDC14 (phosphoprotein phosphatase CDC14): conditional, systematic mutation set, permissive temperature (22°C) | Aβ42, decreased resistance to the toxicity of Aβ42, a 42 AA aggregate prone proteolytic product of the hum PMID:32054832
- REF2: null, homozygous diploid, systematic mutation set, MUC7 12-mer, a derivative of a human cationic antimicrobial  PMID:23208710
- BSD2: null, homozygous diploid, competitive growth, MUC7 12-mer RKSYKCLHKRCR; cationic antimicrobial peptide derived from human salivary mucin PMID:19596888; null, systematic mutation set, α-synuclein, nonessential gene that, when deleted, leads to extreme sensitivity to low levels of α-syn that would PMID:28131822
- MSD1: null, homozygous diploid, systematic mutation set, K. lactis zymocin; complete growth inhibition on exposure to 33% zymocin PMID:19503795
- CCC2: null, homozygous diploid, systematic mutation set, K. lactis zymocin; complete growth inhibition on exposure to 66% zymocin PMID:19503795
- PCL1 (Pcl1p): null, homozygous diploid, systematic mutation set, lactoferricin amino acids 1-11, a derivative of a human cati PMID:23208710
- TDA1: repressible, systematic mutation set, TDP-43; human RNA-binding protein that forms inclusions and aggregates in ALS disease models PMID:23104007; null, systematic mutation set, α-synuclein, nonessential gene that, when deleted, leads to extreme sensitivity to low levels of α-syn that would PMID:28131822
- BFR2: conditional, systematic mutation set, permissive temperature (22°C) | Aβ42, decreased resistance to the toxicity of Aβ42, a 42 AA aggregate prone proteolytic product of the hum PMID:32054832
- YDJ1: overexpression, classical genetics, prion expressing strains, Htt103Q; Huntingtin protein, exon1 containing 103 polyglutamine repeats PMID:15824100; null, homozygous diploid, systematic mutation set, K. lactis zymocin; complete growth inhibition on exposure to 33% zymocin PMID:19503795; null, classical genetics, Aβ42, increased resistance to Aβ42 toxicity, resulting in reduced mitochondria-dependent necrotic-like cel PMID:35373908
- DCS2: null, homozygous diploid, systematic mutation set, cathelicidin KR20, a derivative of a human cationic antimicr PMID:23208710
- TUM1: null, homozygous diploid, systematic mutation set, MUC7 12-mer, a derivative of a human cationic antimicrobial  PMID:23208710
- APL5: null, systematic mutation set, α-synuclein, nonessential gene that, when deleted, leads to extreme sensitivity to low levels of α-syn that would PMID:28131822
- MID1: null, systematic mutation set, Aβ42, decreased resistance to the toxicity of Aβ42, a 42 AA aggregate prone proteolytic product of the hum PMID:32054832
- SOK2: repressible, systematic mutation set, TDP-43; human RNA-binding protein that forms inclusions and aggregates in ALS disease models PMID:23104007
- SEC21: conditional, systematic mutation set, permissive temperature (22°C) | Aβ42, decreased resistance to the toxicity of Aβ42, a 42 AA aggregate prone proteolytic product of the hum PMID:32054832
- GLC7: conditional, systematic mutation set, permissive temperature (22°C) | Aβ42, decreased resistance to the toxicity of Aβ42, a 42 AA aggregate prone proteolytic product of the hum PMID:32054832
- GPI1 (phosphatidylinositol N-acetylglucosaminyltransferase): conditional, systematic mutation set, permissive temperature (22°C) | Aβ42, decreased resistance to the toxicity of Aβ42, a 42 AA aggregate prone proteolytic product of the hum PMID:32054832
- CRH1 (transglycosylase): null, systematic mutation set, alpha-synuclein PMID:14657499
- YIR042C: null, homozygous diploid, systematic mutation set, MUC7 12-mer, a derivative of a human cationic antimicrobial  PMID:23208710
- DFG16: null, homozygous diploid, competitive growth, MUC7 12-mer RKSYKCLHKRCR; cationic antimicrobial peptide derived from human salivary mucin PMID:19596888; null, homozygous diploid, systematic mutation set, MUC7 12-mer, a derivative of a human cationic antimicrobial  PMID:23208710; null, homozygous diploid, systematic mutation set, cathelicidin KR20, a derivative of a human cationic antimicr PMID:23208710; 3 more
- BUD25: null, homozygous diploid, systematic mutation set, K. lactis zymocin; complete growth inhibition on exposure to 33% zymocin PMID:19503795
- SLS1: null, homozygous diploid, systematic mutation set, K. lactis zymocin; complete growth inhibition on exposure to 33% zymocin PMID:19503795
- ELO2: null, classical genetics, alpha-synuclein PMID:21264320; null, homozygous diploid, systematic mutation set, MUC7 12-mer, a derivative of a human cationic antimicrobial  PMID:23208710; null, homozygous diploid, systematic mutation set, cathelicidin KR20, a derivative of a human cationic antimicr PMID:23208710; 2 more
- YNL296W: null, classical genetics, HD20Q; Huntingtin protein, exon1 containing 20 polyglutamine repeats PMID:14657499; null, systematic mutation set, HD53Q; Huntingtin protein, exon1 containing 53 polyglutamine repeats PMID:14657499; null, systematic mutation set, Aβ42, decreased resistance to the toxicity of Aβ42, a 42 AA aggregate prone proteolytic product of the hum PMID:32054832
- RPS6A: null, systematic mutation set, Aβ42, decreased resistance to the toxicity of Aβ42, a 42 AA aggregate prone proteolytic product of the hum PMID:32054832
- MPP6: null, systematic mutation set, Aβ42, decreased resistance to the toxicity of Aβ42, a 42 AA aggregate prone proteolytic product of the hum PMID:32054832
- MOB2: conditional, systematic mutation set, permissive temperature (22°C) | Aβ42, decreased resistance to the toxicity of Aβ42, a 42 AA aggregate prone proteolytic product of the hum PMID:32054832
- FPR2: null, classical genetics, HD20Q; Huntingtin protein, exon1 containing 20 polyglutamine repeats PMID:14657499; null, systematic mutation set, HD53Q; Huntingtin protein, exon1 containing 53 polyglutamine repeats PMID:14657499
- IES6: null, homozygous diploid, systematic mutation set, K. lactis zymocin; complete growth inhibition on exposure to 66% zymocin PMID:19503795
- RPL17B: null, systematic mutation set, α-synuclein, nonessential gene that, when deleted, leads to extreme sensitivity to low levels of α-syn that would PMID:28131822
- RCO1 (Rco1p): repressible, systematic mutation set, TDP-43; human RNA-binding protein that forms inclusions and aggregates in ALS disease models PMID:23104007
- VTS1: repressible, systematic mutation set, TDP-43; human RNA-binding protein that forms inclusions and aggregates in ALS disease models PMID:23104007; null, homozygous diploid, systematic mutation set, cathelicidin KR20, a derivative of a human cationic antimicr PMID:23208710; null, homozygous diploid, systematic mutation set, histatin 12-mer, a derivative of a human cationic antimicrob PMID:23208710; 1 more
- COX9: overexpression, systematic mutation set, α-synuclein, overexpression enhances toxicity of α-syn PMID:28131822
- TIF11 (translation initiation complex factor eIF1A): null, heterozygous diploid, systematic mutation set, histatin 12-mer, a derivative of a human cationic antimicrob PMID:23208710
- YGL081W: null, systematic mutation set, Aβ42, decreased resistance to the toxicity of Aβ42, a 42 AA aggregate prone proteolytic product of the hum PMID:32054832
- MEC1: overexpression, systematic mutation set, TDP-43; human RNA-binding protein that forms inclusions and aggregates in ALS disease models PMID:24336168; reduction of function, classical genetics, Htt103Q PMID:30130531
- PMR1: null, classical genetics, Htt103Q; Huntingtin protein, exon1 containing 103 polyglutamine repeats PMID:19015277; null, systematic mutation set, α-synuclein, nonessential gene that, when deleted, leads to extreme sensitivity to low levels of α-syn that would PMID:28131822; overexpression, systematic mutation set, α-synuclein, overexpression enhances toxicity of α-syn PMID:28131822; 1 more
- STE24 (zinc metalloprotease): null, homozygous diploid, systematic mutation set, cathelicidin KR20, a derivative of a human cationic antimicr PMID:23208710; null, systematic mutation set, Aβ42, decreased resistance to the toxicity of Aβ42, a 42 AA aggregate prone proteolytic product of the hum PMID:32054832
- ALG6: null, homozygous diploid, systematic mutation set, lactoferricin amino acids 1-11, a derivative of a human cati PMID:23208710; overexpression, systematic mutation set, α-synuclein, overexpression enhances toxicity of α-syn PMID:28131822
- GLN3: null, homozygous diploid, systematic mutation set, MUC7 12-mer, a derivative of a human cationic antimicrobial  PMID:23208710; null, homozygous diploid, systematic mutation set, cathelicidin KR20, a derivative of a human cationic antimicr PMID:23208710
- SMI1: null, homozygous diploid, systematic mutation set, lactoferricin amino acids 1-11, a derivative of a human cati PMID:23208710; null, systematic mutation set, α-synuclein, nonessential gene that, when deleted, leads to extreme sensitivity to low levels of α-syn that would PMID:28131822
- NPL4: conditional, classical genetics, permissive temperature (30°C), Htt103Q; Huntingtin protein, exon1 containing 103 polyglutamine repeats PMID:19015277
- STF1: null, systematic mutation set, alpha-synuclein PMID:14657499
- HRD1: null, systematic mutation set, Aβ42, decreased resistance to the toxicity of Aβ42, a 42 AA aggregate prone proteolytic product of the hum PMID:32054832
- AKR1: null, homozygous diploid, systematic mutation set, K. lactis zymocin; complete growth inhibition on exposure to 66% zymocin PMID:19503795
- SRO9: overexpression, systematic mutation set, TDP-43; human RNA-binding protein that forms inclusions and aggregates in ALS disease models PMID:24336168
- FYV8: null, systematic mutation set, Aβ42, decreased resistance to the toxicity of Aβ42, a 42 AA aggregate prone proteolytic product of the hum PMID:32054832
- VMA3: null, homozygous diploid, systematic mutation set, K. lactis zymocin; complete growth inhibition on exposure to 66% zymocin PMID:19503795
- ADA2: null, homozygous diploid, systematic mutation set, K. lactis zymocin; complete growth inhibition on exposure to 66% zymocin PMID:19503795
- SMC1: null, heterozygous diploid, systematic mutation set, MUC7 12-mer, a derivative of a human cationic antimicrobial  PMID:23208710; null, heterozygous diploid, systematic mutation set, cathelicidin KR20, a derivative of a human cationic antimicr PMID:23208710; null, heterozygous diploid, systematic mutation set, histatin 12-mer, a derivative of a human cationic antimicrob PMID:23208710; 1 more
- HMX1: null, systematic mutation set, α-synuclein, nonessential gene that, when deleted, leads to extreme sensitivity to low levels of α-syn that would PMID:28131822
- BDF1: overexpression, systematic mutation set, α-synuclein, overexpression enhances toxicity of α-syn PMID:28131822
- DIP5: null, homozygous diploid, competitive growth, MUC7 12-mer RKSYKCLHKRCR; cationic antimicrobial peptide derived from human salivary mucin PMID:19596888; overexpression, systematic mutation set, TDP-43; human RNA-binding protein that forms inclusions and aggregates in ALS disease models PMID:24336168
- YCK2: null, classical genetics, alpha-synuclein PMID:18634833; overexpression, systematic mutation set, TDP-43; human RNA-binding protein that forms inclusions and aggregates in ALS disease models PMID:24336168
- VPS75: null, systematic mutation set, Aβ42, decreased resistance to the toxicity of Aβ42, a 42 AA aggregate prone proteolytic product of the hum PMID:32054832
- SNF2: null, classical genetics, K. lactis zymocin; 45% (v/v) PMID:12242498; null, homozygous diploid, systematic mutation set, K. lactis zymocin; complete growth inhibition on exposure to 33% zymocin PMID:19503795
- GIM4: null, homozygous diploid, systematic mutation set, MUC7 12-mer, a derivative of a human cationic antimicrobial  PMID:23208710; null, homozygous diploid, systematic mutation set, cathelicidin KR20, a derivative of a human cationic antimicr PMID:23208710; null, homozygous diploid, systematic mutation set, histatin 12-mer, a derivative of a human cationic antimicrob PMID:23208710; 1 more
- YLR111W: null, systematic mutation set, Aβ42, decreased resistance to the toxicity of Aβ42, a 42 AA aggregate prone proteolytic product of the hum PMID:32054832

Further genes annotated to more specific terms (100):
AAT2, AIM10, AIM44, ALG8, API2, APL1, APL3, ARP8, ATG40, AVL9, BCK1, BNI1, BNI4, BRO1, BUB3, BUD32, BUR2, CHS3, CHS6, CHS7, CIK1, CSM1, CTK1, CTK3, CYC8,
DBR1, DEF1, DEP1, DFG5, DID4, DUG1, EAF3, EAF7, FYV6, GIM5, GON7, HAL9, HEL2, HOF1, HST1, KTI11, LDB19, MBF1, MDM35, MFT1, MLH1, MRP17, MRPS9, MRX6, MSS2,
NMA111, NUP133, OPI9, PAC1, PAF1, PEF1, PEP12, PFA4, PLC1, PTR2, PUN1, REI1, RPL35B, RPL43A, SIN4, SKT5, SPA2, SPC72, SPT20, SPT4, SRP1, SSN3, TAF14, TFC3, TIF3,
TOM7, TOM71, TPM1, TRK1, UBP6, UBR2, URE2, VAC7, VPS16, VPS3, VPS65, VPS8, VRP1, YBL062W, YBT1, YDL023C, YDR417C, YDR433W, YDR442W, YJL028W, YLR415C, YML012C-A, YNL140C, YOR302W, YPL073C
